# TMEM181

Organism: Homo sapiens
Source: miEAA, miRTarBase mature

microRNAs (31):
hsa-miR-1343-3p, hsa-miR-4757-5p, hsa-miR-935, hsa-miR-506-3p, hsa-miR-939-3p, hsa-miR-6513-3p, hsa-miR-3150b-5p, hsa-miR-371a-5p, hsa-miR-4742-3p, hsa-miR-1260a, hsa-miR-212-5p, hsa-miR-6783-3p, hsa-miR-124-3p, hsa-miR-6744-3p, hsa-miR-4521, hsa-miR-3910, hsa-miR-335-5p, hsa-miR-6875-3p, hsa-miR-1224-3p, hsa-miR-8079, hsa-miR-3714, hsa-miR-6742-3p, hsa-miR-378g, hsa-miR-6878-3p, hsa-miR-1260b,
hsa-miR-676-5p, hsa-miR-6852-5p, hsa-miR-1245a, hsa-miR-6813-3p, hsa-miR-3150a-5p, hsa-miR-6749-3p
